LINC01217
Homo sapiens, Enrichr library lncHUB lncRNA Co-Expression

Set type: genes whose expression correlates most with the named gene across public RNA-seq samples
Resource: https://amp.pharm.mssm.edu/lnchub/

Genes (100):
ANK1 ARID1B ATF7IP2 BAAT BLTP3A BOLL BTK C6orf163 CA1 CARD8 CCDC27 CD226 CNRIP1 CNST DENND4A EPB42 ERMAP ERVV-2 FAM117A FAM124B FAM186B FAM229A FCER1A FLI1 GAB3
GATA1 GCM2 GCSAML GFI1B GPR32 H2BW2 HEATR5B HEMGN HERC1 HERC2 HMBOX1 HSF5 IL33R INTS6L IRAK3 ITGA2B ITGA4 KDM4E KDM5D KIAA1586 KLF1 KLRG1 LRTM3 MAN2A2 MCTP2
MDN1 MPIG6B MS4A4E MYB MYCT1 NFE2 NXF2 NXF2B NXF5 OGT OR11L1 OR2AK2 OR2L2 OR2L3 OR2L5 OR2W3 OR4D5 OR52B6 OR52H1 OR56B1 OR8D4 PEAR1 PIKFYVE PKDREJ POM121L2
PPIP5K2 PRSS38 RFX7 RGS18 RHAG RHD RYR3 SLC12A6 SLFN14 SPIN4 SPN SPTA1 TAL1 TCP11X2 TESPA1 TRIM58 TRPM7 TSSK3 UBR4 WNK3 ZNF114 ZNF175 ZNF331 ZNF451 ZNF792
